# X-linked Microhydranencephaly

Organism: Homo sapiens
Source: Rat Genome Database disease ontology annotations
Evidence codes: IAGP association of genotype and phenotype

Genes annotated directly (1):
- GPKOW (G-patch domain and KOW motifs): IAGP from ClinVar; IAGP from ClinVar PMID:25741868

Identifier: DOID:9000284
Synonyms: Holoprosencephaly-hypokinesia-congenital contractures syndrome; Holoprosencephaly with Fetal Akinesia/Hypokinesia Sequence; MHACX
Parent terms: is a arthrogryposis multiplex congenita; is a holoprosencephaly; is a Fetal Growth Retardation
